microRNA set: GO0007588 excretion
Species: Homo sapiens
Database: miEAA, miRWalk GO mature

microRNAs (28):
- hsa-miR-877-5p
- hsa-miR-1180-3p
- hsa-miR-92b-3p
- hsa-miR-1296-5p
- hsa-miR-99b-3p
- hsa-miR-124-3p
- hsa-miR-423-5p
- hsa-miR-221-3p
- hsa-miR-375-3p
- hsa-let-7b-5p
- hsa-miR-1-3p
- hsa-miR-21-5p
- hsa-miR-320a-3p
- hsa-miR-16-5p
- hsa-miR-31-5p
- hsa-miR-92a-3p
- hsa-miR-148b-3p
- hsa-miR-335-5p
- hsa-miR-26b-5p
- hsa-miR-196a-5p
- hsa-miR-128-3p
- hsa-miR-7-5p
- hsa-miR-17-5p
- hsa-miR-652-3p
- hsa-miR-122-5p
- hsa-miR-27b-3p
- hsa-miR-615-3p
- hsa-miR-24-3p
